aminoacyl-tRNA metabolism involved in translational fidelity
Canis lupus familiaris, Gene Ontology annotations

Any process which detects an amino-acid acetylated tRNA is charged with the correct amino acid, or removes incorrect amino acids from a charged tRNA. This process can be performed by tRNA synthases, or by subsequent reactions after tRNA aminoacylation.

Identifier: GO:0106074
Parent terms: is a tRNA metabolic process; is a regulation of translational fidelity
Aspect: biological process
Evidence codes: IEA electronic annotation

Genes annotated directly: involved in, IEA (14):
IARS2, LOC480510, DTD2, A0A8I3NHI9, LOC119865107, LARS2, AARS2, AARS1, IARS1, LARS1, VARS2, TARS2, VARS1, DTD1
